# RP11-305A4.3

Organism: Homo sapiens
Source: miEAA, NPInter mature

microRNAs (1):
hsa-miR-106a-3p
